PPARG
Homo sapiens, Harmonizome dataset MotifMap Predicted Transcription Factor Targets

peroxisome proliferator-activated receptor gamma. This gene encodes a member of the peroxisome proliferator-activated receptor (PPAR) subfamily of nuclear receptors. PPARs form heterodimers with retinoid X receptors (RXRs) and these heterodimers regulate transcription of various genes. Three subtypes of PPARs are known: PPAR-alpha, PPAR-delta, and PPAR-gamma. The protein encoded by this gene is PPAR-gamma and is a regulator of adipocyte differentiation. Additionally, PPAR-gamma has been implicated in the pathology of numerous diseases including obesity, diabetes, atherosclerosis and cancer. Alternatively spliced transcript variants that encode different isoforms have been described. [provided by RefSeq, Jul 2008] (NCBI Entrez Gene Database, 5468)

Set type: transcription factor
Association: target gene-transcription factor associations predicted using known transcription factor binding site motifs
Measurement: association by computational motif search

Genes (1):
GREB1
